Stem cell, Prostate, Colorectal cancer
Homo sapiens, CellMarker 2.0

Cell Ontology: CL:0000034
Papers: Molecular implications of MUC5AC-CD44 axis in colorectal cancer progression and chemoresistance. Molecular cancer 2020 (PMID 32098629)
Tissue: Prostate
Condition: Colorectal cancer

Marker genes (2):
- LGR5 (leucine rich repeat containing G protein-coupled receptor 5): experiment (PMID 32098629)
- PROM1 (prominin 1): reported as CD133; experiment (PMID 32098629)
